Organism: Mus musculus
Source: Enrichr library MGI Mammalian Phenotype Level 4 2024
Set type: genes associated with a phenotype
Resource: http://www.informatics.jax.org/

Genes (11):
Cd1d1, Myd88, Hcst, Ticam1, Tyrobp, Tlr3, Sh2d1a, Ccr5, Fcer1g, Cxcr2, Tlr9

Set: Abnormal NK T Cell Physiology MP:0008042
